Disease: Chromosome Breakage
Species: Homo sapiens
Database: Rat Genome Database disease ontology annotations
Description: A type of chromosomal aberration involving DNA BREAKS. Chromosome breakage can result in CHROMOSOMAL TRANSLOCATION; CHROMOSOME INVERSION; or SEQUENCE DELETION.
Identifier: DOID:9004203
Synonyms: Chromosomal Break; Chromosomal Breakage; Chromosomal Breakages; Chromosomal Breaks; Chromosome Break; Chromosome Breakages
Parent terms: is a Chromosome Aberrations
Child terms with annotated genes: Warsaw breakage syndrome (1); Lung Damage, Immunodeficiency and Chromosome Breakage Syndrome (1); Thrombocytopenia 2 (2)
Evidence codes: EXP inferred from experiment; IAGP association of genotype and phenotype

Genes annotated directly (17):
- BRCA1 (BRCA1 DNA repair associated): EXP from CTD PMID:15894690
- CAT (catalase): EXP from CTD PMID:25172298
- CD40LG (CD40 ligand): EXP from CTD PMID:27634759
- CDKN2B-AS1 (CDKN2B and CDKN2A antisense cis and trans regulatory RNA 1): EXP from CTD PMID:28117929
- DDX11 (DEAD/H-box helicase 11): EXP from CTD PMID:25561740
- DFFB (DNA fragmentation factor subunit beta): EXP from CTD PMID:31401084
- EHMT2 (euchromatic histone lysine methyltransferase 2): EXP from CTD PMID:29391238
- EZH2 (enhancer of zeste 2 polycomb repressive complex 2 subunit): EXP from CTD PMID:29391238
- F10 (coagulation factor X): IAGP from ClinVar PMID:12028042
- GSTM1 (glutathione S-transferase mu 1): EXP from CTD PMID:27406225
- H2AX (H2A.X variant histone): EXP from CTD PMID:26231820
- IL4 (interleukin 4): EXP from CTD PMID:27634759
- KRAS (KRas proto-oncogene, GTPase): IAGP from ClinVar PMID:20147967
- MYC (MYC proto-oncogene, bHLH transcription factor): EXP from CTD PMID:25933419
- NFE2L2 (NFE2 like bZIP transcription factor 2): EXP from CTD PMID:27774770
- NIPBL (NIPBL cohesin loading factor): EXP from CTD PMID:35435490
- SUV39H1 (SUV39H1 histone lysine methyltransferase): EXP from CTD PMID:29391238

Further genes annotated to more specific terms (3):
ANKRD26, NSMCE3, MASTL
